# lipopolysaccharide glucosyltransferase I activity

Organism: Pseudomonas aeruginosa PAO1
Source: Gene Ontology annotations
Aspect: molecular function
Evidence codes: IDA direct assay

Catalysis of the reaction: UDP-glucose + lipopolysaccharide = UDP + D-glucosyl-lipopolysaccharide.

Genes annotated directly (1):
- PA1014 (glycosyl transferase family protein): enables, IDA PMID:21441506

Identifier: GO:0008919
Synonyms: LPS glucosyltransferase I activity
Parent terms: is a UDP-glucosyltransferase activity
